SHH (Homo sapiens): relations recorded in MSigDB transcription factor motif sets

SHH has its expression controlled by AR; CDC5L; LEF1; MAZ; MEF2A; NR3C1; PAX4; POU3F2; RORA; SPZ1; TCF3; ZEB1.